Organism: Mus musculus
Source: TFLink, small-scale evidence

Targets (3):
- Igf2 (insulin-like growth factor 2): inferred by curator [TRRUST]; PMID 29087512, 11888928
- Mpl (Mpl proto-oncogene, thrombopoietin receptor): inferred by curator [TRRUST]; PMID 29087512, 21263445
- Sftpc (surfactant associated protein C): inferred by curator [TRRUST]; PMID 17618602, 29087512

Transcription factor: Plagl2 (pleiomorphic adenoma gene-like 2)
